microRNA set: ARHGAP22
Species: Homo sapiens
Database: miEAA, NPInter mature

microRNAs (2):
- hsa-miR-433-3p
- hsa-miR-615-3p
